Organism: Saccharomyces cerevisiae S288C
Source: Gene Ontology annotations
Aspect: cellular component
Further genes annotated only to more specific terms: 475
Evidence codes: EXP inferred from experiment; IBA biological aspect of ancestor; IDA direct assay; IEA electronic annotation; ISS sequence or structural similarity

Genes annotated directly (27):
- ASK1 (Ask1p): located in, EXP PMID:36701236; IEA
- DAD2 (Dad2p): located in, EXP PMID:36701236; IEA
- DAD3 (Dad3p): located in, EXP PMID:36701236; IEA
- EUC1 (Euc1p): located in, EXP PMID:31015336; IEA
- HIR1 (Hir1p): located in, EXP PMID:19683497; IEA
- HIR2 (Hir2p): located in, EXP PMID:19683497; IEA
- HIR3 (Hir3p): located in, EXP PMID:19683497; IEA
- HPC2 (Hpc2p): located in, EXP PMID:19683497; IEA
- KAR3 (Kar3p): located in, EXP PMID:15846338; IEA
- MCD1 (kleisin alpha): located in, EXP PMID:9335333; EXP PMID:9990856; IEA
- PCH2 (Pch2p): is active in, IBA | located in, IEA
- POB3 (FACT complex subunit POB3): located in, EXP PMID:10413469; EXP PMID:14585989; IEA
- RAD5 (DNA helicase RAD5): located in, EXP PMID:33436623; IEA
- REC8 (Rec8p): located in, EXP PMID:10412984; EXP PMID:12101124; EXP PMID:15819623; EXP PMID:16269332; 1 more
- RTT106 (Rtt106p): located in, EXP PMID:19683497; IEA
- SET1 (histone methyltransferase SET1): located in, EXP PMID:29071121; IEA
- SET5 (S-adenosylmethionine-dependent methyltransferase): located in, EXP PMID:22343720; IEA
- SLX5 (SUMO-targeted ubiquitin ligase complex subunit SLX5): located in, EXP PMID:31015336; IEA
- SMC4 (condensin subunit SMC4): is active in, IDA (existence overlaps meiotic prophase I) PMID:40987260 | located in, IEA
- SPC19 (Spc19p): located in, EXP PMID:36701236; IEA
- SPC34 (Spc34p): located in, EXP PMID:36701236; IEA
- SPO11 (DNA topoisomerase (ATP-hydrolyzing)): located in, EXP PMID:9039264; IEA
- SPT16 (chromatin-remodeling protein SPT16): located in, EXP PMID:10413469; IEA
- SPT4 (transcription elongation factor SPT4): located in, EXP PMID:19683497; IEA
- SPT5 (transcription elongation factor SPT5): located in, EXP PMID:19683497; IEA
- SPT6 (chromatin-remodeling histone chaperone SPT6): located in, EXP PMID:19683497; IEA
- YTA7 (chromatin segregase YTA7): located in, EXP PMID:19683497; EXP PMID:22156209; IDA (coincident with SO:0001217) PMID:25406467; IEA

Genes annotated directly: located in, IEA (53):
- IRR1 (cohesin subunit IRR1)
- SMC1 (cohesin subunit SMC1)
- HHT1 (histone H3)
- CST9 (SUMO ligase CST9)
- UBC9 (E2 SUMO-conjugating protein UBC9)
- SMC6 (DNA repair protein SMC6)
- SMC3 (cohesin subunit SMC3)
- SKI8 (SKI complex subunit WD repeat protein SKI8)
- HTA2 (histone H2A)
- TOP1 (DNA topoisomerase 1)
- HTB1 (histone H2B)
- SET4 (Set4p)
- SMC2 (condensin subunit SMC2)
- NHP6B (high-mobility group nucleosome-binding protein)
- DMC1 (recombinase DMC1)
- CDC6 (AAA family ATPase CDC6)
- REC102 (Rec102p)
- RAD51 (recombinase RAD51)
- RAP1 (DNA-binding transcription factor RAP1)
- RFC1 (replication factor C subunit 1)
- RAD24 (Rad24p)
- NSE4 (Smc5-Smc6 complex subunit NSE4)
- REC104 (Rec104p)
- SMC5 (DNA repair ATPase SMC5)
- ZIP2 (Zip2p)
- HHF1 (histone H4)
- SEN1 (DNA/RNA helicase SEN1)
- NHP6A (high-mobility group nucleosome-binding protein)
- BRN1 (condensin subunit BRN1)
- SET3 (histone-binding protein SET3)
- REC114 (Rec114p)
- NFI1 (SUMO ligase NFI1)
- HED1 (Hed1p)
- CHD1 (chromatin-remodeling ATPase CHD1)
- MEI4 (Mei4p)
- ZIP1 (Zip1p)
- SET2 (histone methyltransferase SET2)
- FUN30 (DNA-dependent ATPase FUN30)
- HTA1 (histone H2A)
- HHO1 (histone H1)
- HTB2 (histone H2B)
- HHF2 (histone H4)
- YCS4 (condensin subunit YCS4)
- SIZ1 (SUMO ligase SIZ1)
- HTZ1 (histone H2AZ)
- REC107 (Rec107p)
- HOP1 (Hop1p)
- SWC4 (Swc4p)
- YCG1 (condensin subunit YCG1)
- HHT2 (histone H3)
- DNA2 (bifunctional ATP-dependent DNA helicase/ssDNA endodeoxyribonuclease DNA2)
- CTF18 (Ctf18p)
- DPB11 (protein kinase activating protein DPB11)

Genes annotated directly: is active in, IBA (4):
MEC1, TEL1, SGS1, TOP2

Genes annotated directly: located in, ISS; IEA (6):
MRE11, NRP1, NSE5, RAD50, XRS2, YMR114C

GO term: chromosome
A structure composed of a very long molecule of DNA and associated proteins (e.g. histones) that carries hereditary information.
Identifier: GO:0005694
Parent terms: is a intracellular membraneless organelle
Child terms with annotated genes: nuclear chromosome (163); mitochondrial chromosome (3); chromatin (278); condensed chromosome (128); condensin complex (6); origin recognition complex (6); replication fork (59); cohesin complex (5); Rad17 RFC-like complex (5); Ctf18 RFC-like complex (7); Elg1 RFC-like complex (5); RecQ family helicase-topoisomerase III complex (3); site of DNA damage (26); DNA replication termination region (1); chromosomal region (227)
